Organism: Homo sapiens
Source: Human Phenotype Ontology gene annotations

Genes with this phenotype in their diseases (155):
- CAST (calpastatin): peeling skin-leukonuchia-acral punctate keratoses-cheilitis-knuckle pads syndrome (OMIM:616295, 1/4)
- HLA-DRB1 (major histocompatibility complex, class II, DR beta 1): Bullous pemphigoid (ORPHA:703, frequent)
- TRPM4: erythrokeratodermia variabilis et progressiva 6 (OMIM:618531)
- MBTPS2: Keratosis follicularis spinulosa decalvans (ORPHA:2340, frequent)
- MYO5B: Microvillus inclusion disease (ORPHA:2290, frequent); cholestasis, progressive familial intrahepatic, 10 (OMIM:619868, 3/5)
- SLC17A9: Disseminated superficial actinic porokeratosis (ORPHA:79152, occasional)
- SCN11A: Primary erythromelalgia (ORPHA:90026, frequent); hereditary sensory and autonomic neuropathy type 7 (OMIM:615548)
- MVD: Disseminated superficial actinic porokeratosis (ORPHA:79152, occasional)
- PORCN: Focal dermal hypoplasia (ORPHA:2092, frequent)
- IL2RG: Omenn syndrome (ORPHA:39041, frequent)
- ATP2A2: Darier disease (OMIM:124200); Darier disease (ORPHA:218, very frequent)
- PLEC: Epidermolysis Bullosa Simplex 5D with Nail Dystrophy (OMIM:616487, 2/2)
- ABCB4 (ATP binding cassette subfamily B member 4): cholestasis, intrahepatic, of pregnancy, 3 (OMIM:614972); progressive familial intrahepatic cholestasis type 3 (OMIM:602347, 2/2); Intrahepatic cholestasis of pregnancy (ORPHA:69665, very frequent)
- DSP: cardiomyopathy, dilated, with wooly hair, keratoderma, and tooth agenesis (OMIM:615821, occasional)
- IL17RC: Chronic mucocutaneous candidiasis (ORPHA:1334, occasional)
- CLDN1: neonatal ichthyosis-sclerosing cholangitis syndrome (OMIM:607626, 4/4)
- DSG4: hypotrichosis 6 (OMIM:607903, 6/6)
- RUNX1: Aggressive systemic mastocytosis (ORPHA:98850, frequent)
- LDHA: Glycogen storage disease due to lactate dehydrogenase M-subunit deficiency (ORPHA:284426, very rare)
- ALDH3A2: Sjögren-Larsson syndrome (ORPHA:816, frequent)
- PLCG2: familial cold autoinflammatory syndrome 3 (OMIM:614468, 20/20)
- CDSN: Hypotrichosis simplex of the scalp (ORPHA:90368, occasional); peeling skin syndrome 1 (OMIM:270300, 4/4)
- CTNNB1: Pilomatrixoma (ORPHA:91414, very rare)
- POFUT1: Dowling-Degos disease (ORPHA:79145, occasional)
- CST6: ectodermal dysplasia 15, hypohidrotic/hair type (OMIM:618535, 1/2)
- WDR83OS: neurodevelopmental disorder with variable familial hypercholanemia (OMIM:621016, 9/14)
- RAF1: Large/giant congenital melanocytic nevus (ORPHA:626, occasional)
- VIPAS39 (VPS33B interacting protein, apical-basolateral polarity regulator, spe-39 homolog): arthrogryposis, renal dysfunction, and cholestasis 2 (OMIM:613404, 1/1)
- SPIB: Primary biliary cholangitis (ORPHA:186, frequent)
- PNPLA1: Congenital ichthyosiform erythroderma (ORPHA:79394, very frequent)
- NLRP3: Familial cold urticaria (ORPHA:47045, very frequent)
- UNC45A: osteootohepatoenteric syndrome (OMIM:619377, 2/4)
- PLD4: Systemic Lupus Erythematosus 18 (OMIM:621369, 2/2)
- IL12RB1 (interleukin 12 receptor subunit beta 1): Primary biliary cholangitis (ORPHA:186, frequent)
- TJP2: hypercholanemia, familial 1 (OMIM:607748)
- ALOX12B: Lamellar ichthyosis (ORPHA:313, very frequent); Congenital ichthyosiform erythroderma (ORPHA:79394, very frequent)
- IRF5: Primary biliary cholangitis (ORPHA:186, frequent)
- BRAF: Large/giant congenital melanocytic nevus (ORPHA:626, occasional)
- SPINK5: Netherton syndrome (OMIM:256500, 44/49); Netherton syndrome (ORPHA:634, very frequent)
- CCDC47: trichohepatoneurodevelopmental syndrome (OMIM:618268, 4/4)
- STX3: Microvillus inclusion disease (ORPHA:2290, frequent)
- MMEL1: Primary biliary cholangitis (ORPHA:186, frequent)
- AQP5: Diffuse palmoplantar keratoderma, Bothnian type (ORPHA:2337, frequent)
- HLA-DRA: Graham Little-Piccardi-Lassueur syndrome (ORPHA:505, frequent)
- NR1H4: Intrahepatic cholestasis of pregnancy (ORPHA:69665, very frequent)
- ROS1: Cholangiocarcinoma (ORPHA:70567, frequent)
- SOX5: Large/giant congenital melanocytic nevus (ORPHA:626, occasional)
- SDR9C7: Lamellar ichthyosis (ORPHA:313, very frequent); Congenital ichthyosiform erythroderma (ORPHA:79394, very frequent)
- CD28 (CD28 molecule): Classic mycosis fungoides (ORPHA:2584, very frequent); Sézary syndrome (ORPHA:3162, very frequent)
- ST14: autosomal recessive congenital ichthyosis 11 (OMIM:602400, 3/3)
- PERP: Olmsted syndrome 2 (OMIM:619208, 1/1)
- ZNF341: hyper-IgE recurrent infection syndrome 3, autosomal recessive (OMIM:618282)
- PEPD: Prolidase deficiency (ORPHA:742, very frequent)
- FLI1: Peripheral primitive neuroectodermal tumor (ORPHA:370348, occasional)
- CYP4F22: Lamellar ichthyosis (ORPHA:313, very frequent)
- IL31RA (interleukin 31 receptor A): amyloidosis, primary localized cutaneous, 2 (OMIM:613955)
- FH: Hereditary leiomyomatosis and renal cell cancer (ORPHA:523, frequent)
- SRSF2: Aggressive systemic mastocytosis (ORPHA:98850, frequent); Systemic mastocytosis with associated hematologic neoplasm (ORPHA:98849, frequent)
- HSD3B7: Congenital bile acid synthesis defect type 1 (ORPHA:79301, occasional)
- UROD: Hepatoerythropoietic porphyria (ORPHA:95159, very rare)
- RAG1: Omenn syndrome (ORPHA:39041, frequent)
- FECH: protoporphyria, erythropoietic, 1 (OMIM:177000); Autosomal erythropoietic protoporphyria (ORPHA:79278, very frequent)
- SLCO1B3: Rotor syndrome (ORPHA:3111)
- GPR35: Primary sclerosing cholangitis (ORPHA:171, occasional)
- LRP1: Atrophoderma vermiculata (ORPHA:79100, occasional); Keratosis follicularis spinulosa decalvans (ORPHA:2340, frequent)
- FDPS: Disseminated superficial actinic porokeratosis (ORPHA:79152, occasional)
- STAT3: Autosomal dominant hyper-IgE syndrome due to STAT3 deficiency (ORPHA:2314, very frequent)
- EPOR: Primary familial and congenital erythrocytosis (ORPHA:90042, frequent)
- GPNMB: amyloidosis, primary localized cutaneous, 3 (OMIM:617920, 2/9)
- PSMB10: Omenn syndrome (ORPHA:39041, frequent)
- PPP1R13L (protein phosphatase 1 regulatory subunit 13 like): arrhythmogenic cardiomyopathy with variable ectodermal abnormalities (OMIM:620519, 1/12)
- POGLUT1: Dowling-Degos disease (ORPHA:79145, occasional); Dowling-Degos disease 4 (OMIM:615696)
- UROS: Congenital erythropoietic porphyria (ORPHA:79277, very rare)
- TNPO3: Primary biliary cholangitis (ORPHA:186, frequent)
- ATP8B1: progressive familial intrahepatic cholestasis type 3 (OMIM:602347, 2/2); Intrahepatic cholestasis of pregnancy (ORPHA:69665, very frequent); progressive familial intrahepatic cholestasis type 1 (OMIM:211600, 32/33); 2 more
- CST3: autosomal dominant adult-onset leukodystrophy without amyloid angiopathy (OMIM:621214, 1/1)
- ALK: Large/giant congenital melanocytic nevus (ORPHA:626, occasional)
- HLA-DQB1: Bullous pemphigoid (ORPHA:703, frequent)
- SEMA4D (semaphorin 4D): Primary sclerosing cholangitis (ORPHA:171, occasional)
- ABCB11: progressive familial intrahepatic cholestasis type 2 (OMIM:601847); progressive familial intrahepatic cholestasis type 3 (OMIM:602347, 2/2); Intrahepatic cholestasis of pregnancy (ORPHA:69665, very frequent); 1 more
- PKP1: Ectodermal dysplasia-skin fragility syndrome (ORPHA:158668, occasional)
- TNFRSF1B: Classic mycosis fungoides (ORPHA:2584, very frequent); Sézary syndrome (ORPHA:3162, very frequent)
- RAG2: Omenn syndrome (ORPHA:39041, frequent)
- NIPAL4: Lamellar ichthyosis (ORPHA:313, very frequent); Congenital ichthyosiform erythroderma (ORPHA:79394, very frequent)
- LIPA (lipase A, lysosomal acid type): Cholesteryl ester storage disease (ORPHA:75234, occasional)
- ATP7B: Wilson disease (ORPHA:905, very frequent)
- ADA: Omenn syndrome (ORPHA:39041, frequent)
- POU2AF1: Primary biliary cholangitis (ORPHA:186, frequent)
- CERS3: Congenital ichthyosiform erythroderma (ORPHA:79394, very frequent)
- KRT10: congenital reticular ichthyosiform erythroderma (OMIM:609165, 2/6)
- SCN10A: Primary erythromelalgia (ORPHA:90026, frequent)
- MIA3: odontochondrodysplasia 2 with hearing loss and diabetes (OMIM:619269, 4/4)
- COL7A1: Localized dystrophic epidermolysis bullosa, pretibial form (ORPHA:79410, frequent); pretibial dystrophic epidermolysis bullosa (OMIM:131850, 1/1); Dystrophic epidermolysis bullosa pruriginosa (ORPHA:89843, very frequent)
- EPAS1: erythrocytosis, familial, 4 (OMIM:611783, 2/5)
- BRCA2: Cholangiocarcinoma (ORPHA:70567, frequent)
- SLC27A4: ichthyosis prematurity syndrome (OMIM:608649, 23/23)
- FLG2: peeling skin syndrome 6 (OMIM:618084, 3/3)
- CARD14: Pityriasis rubra pilaris (ORPHA:2897, frequent)
- OSMR: amyloidosis, primary localized cutaneous, 1 (OMIM:105250, 16/16)
- TRPV3: Olmsted syndrome 1 (OMIM:614594, 6/6)
- LBR: Reynolds syndrome (ORPHA:779, very frequent); Reynolds Syndrome (OMIM:613471)
- MVK: Porokeratosis of Mibelli (ORPHA:735, frequent); Disseminated superficial actinic porokeratosis (ORPHA:79152, occasional)
- XPNPEP2: Renin-angiotensin-aldosterone system-blocker-induced angioedema (ORPHA:100057)
- ALOXE3: Lamellar ichthyosis (ORPHA:313, very frequent); Congenital ichthyosiform erythroderma (ORPHA:79394, very frequent)
- CLEC7A (C-type lectin domain containing 7A): Chronic mucocutaneous candidiasis (ORPHA:1334, occasional)
- KRT14: Localized epidermolysis bullosa simplex (ORPHA:79400, very frequent); Autosomal recessive generalized epidermolysis bullosa simplex (ORPHA:89838, occasional); Autosomal dominant generalized epidermolysis bullosa simplex, intermediate form (ORPHA:79399, very rare)
- PKHD1: Caroli disease (ORPHA:53035, occasional)
- KLK11 (kallikrein related peptidase 11): ichthyosis with erythrokeratoderma (OMIM:620507)
- SCN9A: primary erythermalgia (OMIM:133020); Primary erythromelalgia (ORPHA:90026, frequent)
- TET2: Aggressive systemic mastocytosis (ORPHA:98850, frequent); Systemic mastocytosis with associated hematologic neoplasm (ORPHA:98849, frequent)
- MPL: Familial thrombocytosis (ORPHA:71493, frequent)
- TGM1: Lamellar ichthyosis (ORPHA:313, very frequent); Congenital ichthyosiform erythroderma (ORPHA:79394, very frequent)
- MST1: Primary sclerosing cholangitis (ORPHA:171, occasional)
- SULT2B1: ichthyosis, congenital, autosomal recessive 14 (OMIM:617571, 2/6); Lamellar ichthyosis (ORPHA:313, very frequent); Congenital ichthyosiform erythroderma (ORPHA:79394, very frequent)
- TNFSF15: Primary biliary cholangitis (ORPHA:186, frequent)
- GSN: AGel amyloidosis (ORPHA:85448, occasional)
- CBL: Aggressive systemic mastocytosis (ORPHA:98850, frequent)
- IL7R: Omenn syndrome (ORPHA:39041, frequent)
- TCF4: Primary sclerosing cholangitis (ORPHA:171, occasional)
- GATA1: Congenital erythropoietic porphyria (ORPHA:79277, very rare)
- IL17F: Chronic mucocutaneous candidiasis (ORPHA:1334, occasional)
- CTLA4: Classic mycosis fungoides (ORPHA:2584, very frequent); Sézary syndrome (ORPHA:3162, very frequent)
- JAK2: Familial thrombocytosis (ORPHA:71493, frequent); Polycythemia vera (ORPHA:729, occasional)
- NRAS: Large/giant congenital melanocytic nevus (ORPHA:626, occasional)
- ASXL1: Aggressive systemic mastocytosis (ORPHA:98850, frequent); Systemic mastocytosis with associated hematologic neoplasm (ORPHA:98849, frequent)
- SAT1: Keratosis follicularis spinulosa decalvans (ORPHA:2340, frequent)
- AMOTL1: craniofaciocardiohepatic syndrome (OMIM:621192, 1/1)
- SLCO1B1: Rotor syndrome (ORPHA:3111)
- TRAF3IP2: Chronic mucocutaneous candidiasis (ORPHA:1334, occasional)
- USP53: cholestasis, progressive familial intrahepatic, 7, with or without hearing loss (OMIM:619658, 3/3)
- IL17RA: Chronic mucocutaneous candidiasis (ORPHA:1334, occasional)
- KRT74: Hypotrichosis simplex of the scalp (ORPHA:90368, occasional)
- THPO: Familial thrombocytosis (ORPHA:71493, frequent)
- ABCA12: Lamellar ichthyosis (ORPHA:313, very frequent); Congenital ichthyosiform erythroderma (ORPHA:79394, very frequent)
- LIPN: Lamellar ichthyosis (ORPHA:313, very frequent)
- ASPRV1: ichthyosis, lamellar, autosomal dominant (OMIM:146750); Lamellar ichthyosis (ORPHA:313, very frequent)
- KIF12: cholestasis, progressive familial intrahepatic, 8 (OMIM:619662, 4/6)
- PSENEN: Dowling-Degos disease (ORPHA:79145, occasional)
- DCLRE1C: Omenn syndrome (ORPHA:39041, frequent)
- NUDCD3: Omenn syndrome (ORPHA:39041, frequent)
- DNASE1L3: Hypocomplementemic urticarial vasculitis (ORPHA:36412, very frequent)
- RMRP: Omenn syndrome (ORPHA:39041, frequent)
- ZEB2: Large/giant congenital melanocytic nevus (ORPHA:626, occasional)
- PMVK: Porokeratosis of Mibelli (ORPHA:735, frequent)
- CHD7: Omenn syndrome (ORPHA:39041, frequent)
- VPS33B: Progressive Familial Intrahepatic Cholestasis 12 (OMIM:620010, 3/3)
- PDGFRA: hypereosinophilic syndrome (OMIM:607685)
- DCDC2: isolated neonatal sclerosing cholangitis (OMIM:617394, 5/7)
- ZFYVE19: cholestasis, progressive familial intrahepatic, 9 (OMIM:619849, 1/9)
- KIT: Bullous diffuse cutaneous mastocytosis (ORPHA:280785, very frequent); Systemic mastocytosis with associated hematologic neoplasm (ORPHA:98849, frequent); Cutaneous mastocytoma (ORPHA:79455, frequent)
- IL12A: Primary biliary cholangitis (ORPHA:186, frequent)
- BRCA1: Cholangiocarcinoma (ORPHA:70567, frequent)
- MED12: cholestasis-pigmentary retinopathy-cleft palate syndrome (OMIM:301068, 2/4)
- KRT5: Epidermolysis bullosa simplex with circinate migratory erythema (ORPHA:158681, frequent); Localized epidermolysis bullosa simplex (ORPHA:79400, very frequent); Dowling-Degos disease (ORPHA:79145, occasional); 2 more
- PTPN3 (protein tyrosine phosphatase non-receptor type 3): Cholangiocarcinoma (ORPHA:70567, frequent)

Genes in whose patients this phenotype was looked for and not seen (1):
- SEMA7A (semaphorin 7A (JohnMiltonHagen blood group)): cholestasis, progressive familial intrahepatic, 11 (OMIM:619874, 0/1)

Further genes annotated to more specific terms (1):
CFTR

Phenotype: Pruritus
Pruritus is an itch or a sensation that makes a person want to scratch. This term refers to an abnormally increased disposition to experience pruritus.
Identifier: HP:0000989
Synonyms: Itching; Itchy skin; Skin itching
Parent terms: is a Abnormal skin physiology
Child terms with annotated genes: Pruritis on hand (5); Pruritus on foot (4)
